Organism: Xenopus tropicalis
Source: Gene Ontology annotations
Aspect: biological process
Evidence codes: IBA biological aspect of ancestor

Genes annotated directly (2):
- ormdl1 (ORMDL sphingolipid biosynthesis regulator 1): involved in, IBA
- ormdl2 (ORMDL sphingolipid biosynthesis regulator 2): involved in, IBA

GO term: intracellular sphingolipid homeostasis
A homeostatic process involved in the maintenance of a steady state level of sphingolipids within a cell.
Identifier: GO:0090156
Synonyms: cellular sphingolipid homeostasis
Parent terms: is a intracellular chemical homeostasis; is a lipid homeostasis
